SERPINB2 (Homo sapiens): relations recorded in MSigDB transcription factor motif sets

SERPINB2 has its expression controlled by CEBPA; CEBPG; JUN; KLF12; MAZ; ZHX2.